# HB18 (AT1G70920)

Organism: Arabidopsis thaliana
Source: AGRIS AtRegNet

DAP-seq targets, PMID 27203113 (1360):
LOG1, AT4G03695, TCP5, AT4G32375, AT2G22890, ORP2A, CUL2, AT3G24100, AT5G28056, AT5G13260, AT2G41050, GlcNAc1pUT1, AT1G36078, NST1, AT5G44820, AT4G24050, TCX2, AXR3, EMB1873, HMG1, AT3G22104, AT3G26530, AT5G35555, AT3G03000, VAG2,
AT4G04293, AT1G23724, WRI4, AT3G57400, AT3G22415, AT1G12870, AUD1, AT1G17940, BBD1, AT5G38500, MIR393a, AT3G46260, TMO6, AT1G11670, PFA-DSP1, AT2G39975, AT2G25482, PRE1, AT1G01115, ACS5, AT5G63087, AT4G17453, AT5G42232, RUP1, AT3G01260,
AT4G22190, AAP4, AT1G45832, AT5G33075, AT4G39280, MAKR1, AT2G07780, AT1G48820, AT4G34690, U2B'', AT1G13448, PAP3, AT2G25025, AT4G23870, AT2G12400, AT5G26290, AT2G30115, AT2G23330, AT1G12244, SR1, AT5G54790, AT5G40620, AT4G14060, RR22, CUC3,
AT5G28260, DDF1, AT5G08270, DREB26, AT4G35240, AT4G15460, MYB55, AT2G34730, ESE3, AT3G21805, RALFL27, AT1G21525, AT4G37520, CSLG1, AT3G63233, AT5G35570, AT1G64385, MIR2111a, AT1G33860, MEE11, AT1G71870, CYP715A1, ALE1, AT2G31990, ABCG38,
AT1G19230, AT4G37553, AT5G42530, MKS1, AT1G31040, VIM2, AT5G57000, RPT2, AT5G06520, AT1G48400, emb2204, AT5G37440, MDP40, AT5G42350, AT5G03510, AT4G11020, AT1G35330, GILT, PDLP6, AT5G66440, AT1G68440, AT3G29075, LOB, AT1G61620, HKL1,
AT5G07215, WRKY31, BAP1, ELF5A-1, AT5G25625, AT5G52530, AT3G22250, NAC036, AT5G01800, AT1G05660, IQD12, AT4G26190, AT2G18162, AT3G43890, AT3G30190, AT3G07660, AT1G29660, AT2G13710, AT3G55566, AT4G39760, AT3G24820, HAT22, RHA1, bZIP2, AT5G34810,
AGL6, DRT100, AT3G30580, LPR2, AT5G27530, AT1G66660, AT3G09980, AT4G14380, AT5G25270, AT5G35425, AT3G09020, UMAMIT4, AT4G31875, AT3G20150, AT5G27330, CAM8, LHCA2, SAR2, AT5G50335, YAB2, AT2G13150, AT1G58265, AT3G59230, AT2G05700, PUX4,
YUC7, AT3G42316, AT3G12710, AT3G25680, IRX14, AT2G28660, AT4G21360, CRK, AT2G23720, AT3G44245, AT5G51910, AT5G05230, AT5G04440, AT5G37610, AT1G36050, AT1G60200, AT1G48510, OFP13, CYP82C4, AT1G22540, AT5G44150, AT3G15330, AT3G14520, AT4G22810, AT5G55650,
AT1G04680, AT1G32190, AT4G31510, AT4G14251, AT5G67610, IPT9, AT4G40050, AT4G15056, AT1G73850, AT4G04130, AT5G22310, AT1G27540, RAN1, AT5G33393, AT5G55530, AT4G06632, AT3G51171, IDD5, KAPP, SCPL34, PIP5K1, AT3G18840, AT1G34300, CSLA10, AT1G27220,
GEM, AT5G47530, AT4G13620, AT1G50280, AT3G43880, AT1G54095, AT1G31710, CER2, WRKY55, BOR1, AT4G08956, AT5G54240, RIN2, AT1G05140, AT3G28780, AT5G16740, FOP1, AT5G10590, ATG8E, AT1G65920, AT1G66855, AT5G25170, NOI, BZIP60, SEP4,
AT1G28080, AT3G22540, AT4G13442, WRKY61, AT3G13277, RBOH F, AT4G29090, WAVH1, CSLC12, AT2G45290, AT5G28785, EPF2, AT5G28885, AHG1, LBD25, AT3G29720, CESA2, MYB42, RBL, SAH7, AT3G45840, CSLC5, AT4G39795, FLP, RECQL2,
AT5G57625, AT2G17500, AT5G33250, SNRK2.7, AT4G18570, ABCG22, AT2G44830, AT3G29050, AGP5, OFP6, AT3G27640, AT3G02220, AT4G00560, AT1G69485, NRT1.5, AT2G15260, AT2G15830, AT1G27213, LCR49, AT5G55640, AT3G29570, ABCA2, LCR7, AT4G15050, WOL,
TCP4, AT5G22315, AT1G31050, ROPGEF10, AT5G14690, AT4G25870, AT2G41060, RALFL9, AT5G10770, AT5G10990, PBP1, CIPK9, APR1, AT2G16810, AT4G32860, AT5G65305, AT5G17190, AT2G05812, AT5G20820, AT3G32305, AT5G39480, AT4G28890, AT1G25230, AT4G10220, AT2G22795,
AT4G21970, AGP7, ETT, AT1G57980, HSL2, AT2G10030, GRF3, KAS III, MP, ATL4, HAT14, AT5G37330, AT4G07780, TRN1, AT5G39090, AT4G20470, AT4G06538, RABA2c, AT3G26880, AT1G66130, AT3G27360, AT4G14900, AT2G43800, PHR1, AT2G21850,
AT2G30020, AT2G11778, MEE62, AT1G23330, GA2OX2, AT5G66650, FBS1, AT1G26796, AT5G38030, AT1G61260, AT4G01730, XRI1, TDT, AT1G11340, AT2G26130, AT4G22870, SNRK2.5, AT5G57391, XTH30, AT5G22810, AT2G41475, AT5G36130, SDE3, AT1G02320, AT1G30470,
PYL6, AT5G11460, AT1G71300, AT4G03010, AT3G13670, AT3G03230, AT1G52695, AT5G26622, RALFL7, AT1G67200, AT4G25250, AT4G26255, GLL22, AT1G22480, AT5G64100, LAX1, AT3G23040, AT1G58120, AGP18, AT1G12070, AT4G16330, AT2G15128, LBD42, AT5G54220, AT2G31271,
emb2410, AT1G30940, AT1G61590, AT5G22990, AT1G36675, AT3G60961, UNE12, SAUR20, AT3G07840, ABCG30, SHI, LCR22, AT5G44250, AT1G64235, AT4G11393, ICL, AT5G28610, AT2G41270, XTH26, TT7, HAT2, NP2, AT1G01490, AT2G15510, CSLA02,
AT5G01210, AT4G36790, AT5G35250, AT2G31540, AT1G42420, AT4G34170, HB34, AT5G10960, TPK4, AT1G72510, AT1G27580, HSL1, MYB61, RLM3, AT2G23680, AT1G05650, SAG20, ABI5, PIL5, COB, NEK4, AT1G19060, AT4G07786, NACA2, AT3G22970,
TBL28, AT5G31770, AT1G21050, AT2G46140, AT4G10990, HSI2, AT4G21445, AT5G19015, CRF2, AT2G24340, ABCB9, AT2G01818, AT5G37880, AT2G20080, AT1G75210, AT2G24693, AT2G19582, MAPKKK14, AT2G28540, AT1G53050, AT3G62570, AT4G39345, ARC5, RGTB1, AT3G14540,
AtHB23, AT1G05330, AT5G24155, AT4G26630, AT5G17130, AT1G49952, ML4, AT1G31780, AT1G60590, AT4G31320, AT5G19590, PIP2B, SVL1, HWI1, EXL3, AT3G29620, AT2G15025, AT4G18250, AT3G22968, LAF1, AT2G44200, AT1G33300, MT3, AT1G35900, AXS1,
AT4G19380, AT1G70100, AT5G28235, GPT1, AT2G18090, AT5G48830, AT1G13635, AT2G14793, AT1G58122, LECRKA4.2, AT1G26680, AT3G10470, AT5G67390, AT1G42525, MYB37, AT3G29077, AT5G45850, BRXL4, ACA4, AT4G07931, AT5G35605, AT3G10970, AT2G14710, ESE2, AT2G01690,
AT2G08986, AT4G06750, AT1G62050, KEA3, DGK3, LURE1.2, AT1G23300, DES1, AT1G70250, FLA7, RHL41, AT1G31530, AT4G32020, BSK1, SOB5, BGAL1, AT1G32030, AT4G34320, AT4G21437, AT2G05845, ROPGEF3, MPK9, GSTU26, AT3G04732, AT3G51057,
LACS2, AT2G14550, Z-ISO, AT5G24650, AT3G20650, LAG13, AT5G49680, AtS40-3, AT2G31800, AT4G20730, AT4G04150, AT5G25290, AT5G28200, AT5G25240, CHIA, AT1G48090, RALFL30, AT2G04130, CKX2, BGAL8, AT1G78260, AT2G44920, LAX3, CLT3, AT5G08520,
MYB47, HEMD, EXP26, AT4G19430, AT5G54360, TBL2, AT3G62499, VPS24.2, CYP90D1, AT1G50450, PAP24, LACS9, NRT1.7, AT5G47225, AT2G11240, GulLO5, AT1G52700, AT3G13270, WRKY13, TRM17, SRF6, AT3G29260, AT4G03876, PGR7, AT3G27590,
AT2G23950, AT1G70944, AT1G30280, AT1G53690, AT3G43730, AT4G23432, AT4G32800, AT2G33960, AT4G18823, RUXF, AT4G06700, AT5G42280, AT5G43420, AT3G05640, TUF, CUC1, GALS3, AT1G78400, AT2G21220, AT2G19410, AT4G29710, EDS5, AT1G66540, AT1G43280, AT2G41820,
AT3G19035, PUB45, TRP1, AT4G10870, AT1G57860, AT2G06940, AT2G35250, AT3G32040, AT3G16175, SOL1, AT2G28200, AT3G04350, TAO1, AT3G45210, AT5G03668, AT1G23220, HMGA, AT3G43090, AT4G16447, OFP7, PIF3, AT5G23100, GTR2, AT1G22180, AT5G50760,
AT3G06210, AT2G31240, AT1G24160, AT5G27895, NAC1, AT5G24680, CCR1, ATMAP65-6, CAM3, GH9B17, AT2G44798, MYB40, AT1G64530, FBL17, AT1G50340, AT3G43128, AT5G28405, TET14, AT5G38130, NF-YB1, GLP5, PPC3, AT4G16460, AT5G07571, AT3G30849,
AIF1, MYB28, AT4G09690, UGT74F2, AT1G04040, AT1G32049, GAD2, RSL4, NUDT8, LAC5, AT3G50337, AT2G07880, CRU2, AT4G10470, AT2G36885, GRP23, AT5G38920, AT5G55040, AT1G73550, AT2G16710, AT5G35340, AT3G44805, AT1G60410, AT2G01600, AT1G31166,
AT2G42970, CYP705A12, AT4G37235, AT1G72420, AT1G15640, AT4G10630, RPL, AT1G14890, AT3G17050, AT2G30615, HOL1, AT4G23050, AT5G24570, AT4G17440, CLE41, OPT5, AT5G23430, AT2G28507, WRKY71, AT1G17410, ARV1, AT5G01170, AT5G26330, TGA10, AT3G29768,
AT5G01365, AT1G02210, TPS8, AT2G01023, AT1G31730, AT5G48560, PAPS3, AT4G08094, AT2G23090, AFB2, AT5G58790, PSBY, PEX4, TPPH, AT1G09580, AT2G46360, SUMM2, EXO70H7, AT2G26240, AT1G35640, AT5G34869, AT5G38000, AT2G28400, KCS21, AT1G28160,
DEG2, AT3G09735, AT2G07290, AT5G20885, AT1G04445, AT3G26460, AT1G01471, QWRF4, AT2G25150, CRF3, AT3G27570, AT5G28143, AT2G25312, AT3G49305, AT1G21770, ANL2, AT2G06260, AT2G30660, AT1G31940, AT3G43930, WIN2, AT3G48400, AT3G15650, SLK2, AT1G68935,
AT3G14185, AT5G55870, XYL4, AT2G21895, ARR11, CRCK3, AT5G61240, AT5G37474, PUX3, AT3G17190, AT1G64590, AT1G41860, AT4G07862, AT3G07010, AT-HSFB2B, PSK3, TRM26, AT3G07340, AT2G02960, AT2G28490, AT4G31930, AT3G43900, AT4G18670, AT5G28469, AT2G01540,
AT1G62760, NIP5;1, AT1G73340, AT3G22160, AT3G30510, NAC046, AT4G37950, AT3G30110, AT4G08953, PARP1, ARF14, CYCA2;1, AT4G12140, AT1G70990, PPOX, AT4G12640, AT1G32420, AT2G04810, AT2G21520, ARFB1A, AT3G57630, AT1G23350, NTL8, KNAT2, AT5G65340,
AT3G54800, WRKY65, AT2G15318, CESA5, HDG8, AT3G31990, AT3G48370, AT1G27030, AT2G24550, EXPA15, AT1G76050, AT5G38830, PRORP1, AT1G35710, NQR, COL4, AT5G16100, AT2G03958, AT1G72780, NAS4, AT4G16935, NADK1, AT1G48720, AT3G33055, AT5G52420,
TBL19, AT1G34041, AAP7, AT4G33740, IAGLU, AT4G11745, AT5G26590, AT2G33710, AT5G03010, AT5G04386, AT4G05470, AT2G14843, KNAT4, AT1G21528, AT4G02715, AT1G09812, XIP1, AT1G68160, LOV1, AT3G56760, AT1G47765, GDU5, NFU3, AT5G16730, AT3G25210,
AT2G05133, CLE12, AT3G01730, AT3G55720, AT1G60060, CYP71B10, ACC1, AT1G14470, Hsp81.4, AT5G56040, AT5G28660, AT1G48280, AGL90, AARE, WAG2, MYB122, AT1G75530, AT3G13650, AT3G02160, ATL15, UBC37, AST91, AT3G07425, AT3G31980, AAP5,
AT1G36105, CIPK4, BIR1, AT2G41930, AT1G66460, TCP11, AT1G22067, AT5G01712, AT5G55270, AT2G07042, AT3G61389, MYB45, AT2G10110, ACA.l, AT2G42060, AT1G80470, AT5G45650, AT5G02460, AT5G38720, AT1G34250, UMAMIT47, ZAC, JAL34, AT2G36730, LEP,
AT2G23067, TIP4;1, AT5G24480, GR-RBP1, AT1G75620, KRP2, CUL4, AT5G08630, RBE, AT5G53220, AT5G50860, ACHT2, AT1G15740, AT4G21630, AT4G01703, ATM2, AT2G45720, AT3G53190, RALFL15, AT1G72210, LUP1, At17.1, UGT84B1, AT4G15970, MYB86,
AT5G61290, XTH15, Hop1, AT1G47946, RR24, AT3G21100, GATL2, AT5G34849, LCR75, AT4G39720, MGT1, BSK11, AT4G36530, AT4G19800, AT2G36690, AT1G28390, AT3G28440, AT3G07540, EXPA1, PUM15, CNGC4, LAX2, AT4G38860, AT1G76230, AT1G49060,
AT5G55140, AT1G35830, AT2G39040, PIP2;4, AT5G38090, AT5G49140, AT2G05970, AT1G44674, CKX7, AGL49, AL6, AT3G24690, AT1G61900, AT3G49040, UGT84B2, AT5G31804, AT2G24240, AT5G28560, AT2G33847, AT3G29460, AT3G42980, AT4G04635, Y14, AT2G39210, MUR4,
PSS1, AT1G21660, AT1G12990, AT4G08160, AT5G34840, RNS1, AT4G06639, AT3G33058, SNZ, SMG7, AT1G44608, AT5G52650, AT4G06525, AT5G24180, MIR166g, AT1G54740, BGLU29, PRP40A, AT1G22767, HKT1, AT5G56890, GSO1, AT3G43573, AT2G22460, MIR2111b,
AT4G08200, AT2G01480, AT3G18170, AT3G13990, ABCI12, AT3G29410, AT1G75600, AT1G52750, ChiC, AT5G51130, AGP24, AT4G09644, AT4G09625, AT2G25560, AT1G21320, TOC64-III, AT1G28580, DOF6, RBL1, AT1G73490, WPP3, AT2G06400, GA3OX1, LON4, AT5G59990,
AT5G42320, AT5G61345, AT3G06180, CYP71B27, AT3G30803, AT5G40900, AT1G44045, AT2G15320, AT5G48860, ASML2, AT5G40460, ELP, CRK25, OCT1, AT4G33150, AT1G75710, TBL25, AT2G11640, AT1G60630, AT1G58248, AT2G28580, PRK3, GA2OX8, SSP4, AT5G32619,
LSH7, AT1G42700, AT5G36980, MEMB11, AT3G27610, MUG7, AT1G62975, AT3G01202, AT1G64380, GT2, AT2G32750, AT3G43990, AT2G19050, YUC3, AT1G66210, AT1G63820, AT1G16020, MIR391, AT1G22230, AT1G50750, AT1G19840, AT1G73580, AT1G20100, AT3G30685, AT1G54500,
AT1G66480, AT3G51950, RAP2.7, ALDH3H1, AT5G01710, PP2-A14, GATL3, AT3G07215, AT1G56020, AT3G10900, AT2G03350, AT1G79420, AT1G76110, NIT2, BHLH101, RLP44, AT1G72250, AT2G02840, AT1G27100, DABB1, AT5G03500, AT1G33600, AT4G08630, AT1G16860, AT5G57123,
FLA18, AT3G20015, AT2G20050, AT4G39700, AT3G42656, P5CS1, PSI-P, AT5G67490, PYD1, AT3G19515, AT4G28840, NUB, SQD2, NdhS, AT1G01260, AT5G50910, AT3G19540, AT4G14149, AT1G43330, AT1G30282, AT4G01960, AT3G23090, scpl48, AT1G64870, AT3G14530,
AT2G37440, IMPA-5, ACD11, ATBETAFRUCT4, AT5G35802, AT4G36700, AT1G14040, AT5G36200, XDH2, AT1G36990, AT5G61970, UGT72E3, AT3G30211, GH9B13, AT1G78560, AUF1, UGT73C7, AT4G00356, AT5G33070, AT5G38037, SRP2, AT5G13250, AGL23, AT5G38700, AT1G65940,
AT4G22214, AT4G30010, AT1G44010, AT1G33607, AT1G76510, AT2G22805, PFK1, MSH5, AT5G48110, AT2G04045, AT3G23160, FRS10, PFD5, AT5G12050, AT2G34670, CRK4, AT5G08440, AT1G14960, ABCG13, AT2G16980, NAC101, MIR319b, ATCAD4, AT1G47813, AT4G33040,
AT5G41390, XRN2, DEG9, AT3G52360, PCR1, KCS3, TPS10, ATCTH, AT5G52150, HB23, AT4G08110, MUB1, AT3G09960, MDO1, AT2G07620, AT4G14650, MIR778, GSL12, AT4G34800, XND1, AT5G21100, AT1G11690, NTT, AT2G32020, AT4G17975,
AT3G29252, AT5G32975, AT5G63740, AT5G17740, AT5G37070, AT4G28830, AT5G44345, AT1G49290, NAC074, AT5G06730, AT4G09170, AT2G10590, AT2G07240, SP1L2, AT5G64320, FUT11, AT1G35745, TCP20, AT3G26610, AT5G34880, AT4G31470, WRKY39, AT2G36053, PUX2, AT3G04920,
PAE1, AT1G68660, AGL79, AATP1, AT5G19030, AT1G06990, AT1G76870, AT5G42930, PRP4, AT3G41762, AT4G10210, AT3G58090, FAH1, PRA1.B2, ELF8, EXPA17, AT4G08670, LBD27, AT5G01260, AT4G16105, ORG1, AT3G29033, OXS2, AT5G44050, AT4G05150,
MLP-300B, AT4G30170, AT3G51400, emb1067, AT5G10504, AT3G28560, ZFP6, AT1G19190, AT3G41979, AT1G13670, AT1G30350, PIL6, AT1G56700, AT3G24513, SDG29, AT1G43665, PUB39, SWEET11, SAM-2, AT1G32670, AT5G53720, IAA14, CER4, GALS1, TRM11,
AT1G61890, AT2G40530, AT5G27850, AT5G36270, AT1G07650, AT5G21970, STI, CNGC17, AT1G52330, AT1G77932, AT1G43180, AT5G46030, scpl22, NAC3, AT1G63850, AT5G19090, AT4G14290, AT3G30600, GIP2, AT2G16405, PAHX, AT3G20030, AT4G36090, AT3G50140, XLG1,
AT1G10640, C/VIF1, AT3G30847, AT1G76070, AT2G11600, BAG1, AT1G63105, AT5G02230, AT4G19670, AT3G01190, AT3G01085, AT1G30820, SFP1, VSR6, LRL1, MIR167d, CYP706A7, MYB68, TPS12, AT3G51670, AT1G41855, AT1G16858, AT5G60978, SUVH6, EDA6,
NUDX13, AT4G29103, AT4G22800, BME3, HA2, AT5G45960, AT4G05585, OZF2, AT4G16200, PLT1
